# synaptonemal complex disassembly

Organism: Drosophila melanogaster
Source: Gene Ontology annotations
Aspect: biological process
Evidence codes: IMP mutant phenotype

The controlled breakdown of a synaptonemal complex.

Genes annotated directly (3):
- Cap-G (Chromosome associated protein G): involved in, IMP PMID:19104074
- Hus1-like (Hus1-like): involved in, IMP PMID:19501158
- wrd (well-rounded): involved in, IMP PMID:33382409

Identifier: GO:0070194
Parent terms: is a cellular component disassembly; is a synaptonemal complex organization
